Glossodynia
Homo sapiens, Enrichr library Rare Diseases AutoRIF ARCHS4 Predictions

Set type: genes associated with a disease
Resource: https://amp.pharm.mssm.edu/geneshot/

Genes (200):
ABCA2, ABHD8, ACAP3, ADAM11, ADGRB2, ADGRL1, AGAP3, ANKRD24, APLP1, ARHGEF25, ARHGEF4, ASPHD1, ASPNAT, ATN1, ATP13A2, ATP1A3, ATP6V0C, B3GAT1, BCL2L2, BRSK1, BSN, BTBD2, CA11, CABP1, CADM3,
CALM3, CALY, CAMK2A, CAMK2B, CAMK2N1, CAMKK2, CAMSAP3, CASKIN1, CC2D1A, CCK, CDK5R2, CEND1, CEP170B, CERS1, CHRM1, CLSTN3, CLTB, CPLX1, CPLX2, CRTC1, CTIF, CTXN1, DAB2IP, DIRAS1, DLG4,
DLGAP3, DNAJB2, DNAJC5, DNM1, DVL1, DYNLL2, EPB41L1, EPN1, FAIM2, FAM163B, FAT2, FBXL16, FBXL19, FBXO2, FOXE1, GABRD, GDI1, GIPC1, GIT1, GNAO1, GRIN1, GSK3A, HCN2, HPCA, IGSF8,
INPP5J, IQSEC3, ITPK1, ITPKA, IYD, JAG2, JPH3, KCNH3, KCNJ4, KCNJ9, KCNQ2, KCNS1, KCNT1, KIF1A, KIF1C, KIF5A, KIFC2, KLC2, KNDC1, LAMC2, LGI3, LMTK3, LRP3, LYNX1, MAP1A,
MAP3K10, MAP7D1, MAPK8IP1, MAPK8IP2, MAPRE3, MARK4, MGAT5B, MINK1, MTSS2, MTURN, NCDN, NCS1, NDRG2, NDRG4, NGB, NGEF, NPTXR, NRGN, NRXN2, NYAP1, OLFM1, PACSIN1, PAQR6, PCSK1N, PDXK,
PDZD4, PHYHIP, PIP5K1C, PITPNM3, PLCH2, PLEKHB1, PNMA8B, PPFIA3, PPP2R2C, PPP2R5B, PRKAR1B, PRKCZ, PRNP, PSD, PTPA, RAB3A, RAB6B, RAP1GAP, RBFOX3, RIMS3, RNF187, RNF208, RP5-1187M17.10, RPH3A, RUNDC3A,
SBF1, SCAF1, SCAMP5, SCN2B, SDC1, SEPTIN5, SERINC2, SEZ6L2, SH2D5, SLC12A5, SLC17A7, SLC22A17, SLC25A22, SLC25A23, SLC26A7, SLC8A2, SNAP25, SNCB, SNPH, SPRYD3, SPTBN4, SRCIN1, ST6GALNAC6, STMN3, STX1A,
STX1B, STXBP1, SULT4A1, SYN1, SYN2, SYNGR1, SYP, TBC1D9B, TEF, THRA, TMEM130, TMEM151B, TMEM59L, TNPO2, TOLLIP, TOM1L2, TPPP, TSHR, TUBB4A, UBE2M, UNC5A, VAMP2, VSNL1, ZC3H7B, ZNF358
